Organism: Homo sapiens
Source: ChEA3 tissue library, brain
Content: genes co-expressed with the factor in samples of this tissue

Co-expressed genes (300):
MAGEC1 SPATA31A1 GAGE12J CYCSP6 CT45A10 FDCSP GAGE12F GAGE12G RP11-1079J22.1 AC103563.2 PEX12P1 RP11-382F24.1 SPATA31A5 IGHVII-44-2 DDX39BP2 MAGEB6 SIGLEC18P MT1P1 AC103563.3 IGHV3-47 GAGE2A PAGE1 PPP4R3C PAGE5 RP11-61G24.1
MAGEA1 AC005255.5 RP11-274M17.2 DCAF8L1 RP11-244B22.7 PES1P1 GAGE12C GAGE12D USP24P1 KRTAP9-12P MAGEA11 RP11-495P10.9 KRTAP1-5 IGHV4-34 SP3P IGHV1-24 IGHV3-43 GRPEL2P1 NF1P4 IGHV7-40 OR8A1 RP11-560A7.1 SYCN RP11-601H16.1 IGHVIII-38-1
OR10D3 SNX18P14 KRTAP4-1 NDUFS5P6 AF001550.9 MTCO2P31 RP11-471M2.4 PADI3 AC023347.2 VENTXP2 CH17-212P11.5 MAGEA6 CARD18 IGHVII-40-1 IGHV3-66 IGHVII-33-1 BRWD1P3 AC005077.14 SAGE1 RP11-31H15.2 UGT1A8 RP11-419C19.1 AC004231.7 OR8G3 RP11-432M8.21
SPATA31A3 AKR1C7P MAGEC2 CT47A11 RFPL4AP1 AC009238.8 HOMER2P2 IGHVII-46-1 AC073621.2 RP11-395E19.4 RP11-167P23.4 AC005255.6 GGT8P OR2AL1P IGHV3-36 TRIML1 IGHVIV-44-1 RP11-545J16.1 RP11-587P21.1 SSMEM1 SLC25A24P2 PNLIPRP3 GAGE12E IGHV1-45 PRAMEF22
RP11-589M2.1 FAM166AP9 IGHV1-46 KRTAP16-1 OR52E4 HOMER2P1 EGFR CT45A1 VENTXP5 TRGV7 CTD-2008P7.5 COX5BP2 VIM FOSL1 SDR42E1P3 OR4K12P IGLVI-63 TRBV7-3 RP1-52J10.9 IGHV3-42 PPP1R1AP2 KYNUP3 OR10Y1P OR51M1 MTCO1P48
UGT1A9 SPANXA1 SPANXA2 IGHV7-34-1 TP53TG3GP CTD-2151A2.3 OR8A2P RP11-754I20.1 IGHV3-41 RARRES2P6 BAGE5 AC005741.2 SDR42E1P4 LCE3A RP11-345I18.1 RP11-25D10.2 CARS1P2 RAC2 RARRES2P8 RP11-645C24.6 RP11-42L13.2 RP11-25D10.1 AC097463.2 GTF2IP3 RP11-370I10.4
CARD17P EFL1P2 MTATP6P31 RP11-48O20.5 SERF1AP1 UGT2B27P GRAMD4P4 IGKV1OR2-108 ARF1P3 RPP40P1 OR8B1P TMEM158 NAP1L4P2 MRPL49P2 MT1CP RP11-810K23.7 CTD-2269E23.3 FAM30C VN1R71P ZNF970P IGHV3-37 RARRES2P5 IGHV3-53 NTF6G TEX36
DDX43P3 OR8G7P RP11-144A16.3 RP11-555K2.1 HLA-DRB2 RP11-470B22.1 GCNT1P4 RP4-785J1.1 IGHV3-35 LCE3D RP11-101E5.2 SERPINB7 RP11-272M24.2 MCCD1P2 MED15P7 RAB28P2 GAGE13 DEFB107B RP11-332E4.1 SH3BGRL3 IGHV3-33-2 TAF9P1 TAF9P2 AC139712.2 ABCF2P2
FXYD5 RPL29P29 IGHVIII-44 RP11-586D5.3 LCE1F RP11-585K6.2 ITGA3 RPS2P25 C1orf94 KRTAP17-1 RP11-1033H12.3 RP11-79J24.1 OR4F15 MTATP6P29 RANP9 OR8G5 GTF2IP22 RP11-210L7.1 RP11-471G13.5 OR1J4 SCML2P1 NTF6B BCAR1P2 RP11-678B3.1 NTF6A
OR8B12 AB019438.66 IGHVII-43-1D AF238378.7 STC1 RP13-146A14.1 KRTAP4-16 IGHVIII-47-1 RPL32P14 SLCO1B3 FRG2MP RP11-927P21.11 SDHCP1 RP11-12N13.2 RP11-857B24.3 UBE2DNL UGT2B24P AC097499.2 OR8B3 AKR1B1 CPXCR1 RP11-288C17.3 ITGB3 AC096579.13 HIGD1AP2
DPPA2P3 RP11-97N10.1 CTB-60B18.15 DEFB114 RP11-1094M14.1 OR52U1P AC069063.1 DEFB107A CT47A10 CT47A2 CT47A3 CT47A4 CT47A5 CT47A8 CT47A9 RP11-379J13.1 AC005034.2 RP11-80N2.2 MTND3P7 MRPS36P2 CYP2C60P RP11-638D14.1 FOXF1 FABP12P1 RP11-79C23.1
CTD-2579N5.4 RP11-472E5.3 RP11-248E9.1 RP11-697E23.1 UGT1A13P IGHV2OR16-5 CTD-2287O16.3 RP11-767C6.1 RP11-1081K18.1 CU104787.1 IGLVIV-64 RP11-81B23.1 RP3-406C18.2 KRT82 MRPS21P2 CHCHD2P3 RP11-476J6.1 CYCSP20 CTBP2P1 AC073135.7 SEPTIN14P13 SEPTIN14P3 SEPT14P9 RP1-172I22.1 AC233755.2

Transcription factor: TGIF2LX (TGFB induced factor homeobox 2 like X-linked)
